autosomal dominant pseudohypoaldosteronism type 1
Mus musculus, Rat Genome Database disease ontology annotations

A pseudohypoaldosteronism characterized by Salt wasting resulting from renal unresponsiveness to mineralocorticoids that has material basis in heterozygous mutation in the NR3C2 gene on chromosome 4q31.

Identifier: DOID:0060855
Synonyms: autosomal dominant PHA 1; PHA1A; pseudohypoaldosteronism, type I, autosomal dominant; pseudohypoaldosteronism, type I, dominant
Parent terms: is a autosomal dominant disease; is a pseudohypoaldosteronism
Evidence codes: IAGP association of genotype and phenotype; ISO sequence orthology

Genes annotated directly (2):
- Cul3 (cullin 3): ISO from ClinVar PMID:25741868
- Nr3c2 (nuclear receptor subfamily 3, group C, member 2): IAGP from MouseDO; ISO from OMIM; ISO from ClinVar PMID:15126534; 1 more
